Organism: Homo sapiens
Source: miEAA, GO Annotations indirect mature

microRNAs (101):
hsa-let-7b-5p, hsa-let-7c-5p, hsa-let-7d-5p, hsa-miR-1207-3p, hsa-miR-1229-3p, hsa-miR-1253, hsa-miR-1255a, hsa-miR-1255b-5p, hsa-miR-1287-5p, hsa-miR-1303, hsa-miR-149-5p, hsa-miR-16-5p, hsa-miR-181b-5p, hsa-miR-193a-3p, hsa-miR-193b-3p, hsa-miR-193b-5p, hsa-miR-197-3p, hsa-miR-204-5p, hsa-miR-208a-3p, hsa-miR-208b-3p, hsa-miR-211-5p, hsa-miR-223-5p, hsa-miR-30a-5p, hsa-miR-3116, hsa-miR-3157-5p,
hsa-miR-3187-3p, hsa-miR-323a-3p, hsa-miR-329-3p, hsa-miR-342-3p, hsa-miR-34a-5p, hsa-miR-361-5p, hsa-miR-3617-5p, hsa-miR-362-3p, hsa-miR-371a-5p, hsa-miR-371b-5p, hsa-miR-372-5p, hsa-miR-373-5p, hsa-miR-3941, hsa-miR-411-5p, hsa-miR-4252, hsa-miR-4435, hsa-miR-4474-5p, hsa-miR-4477a, hsa-miR-4503, hsa-miR-4534, hsa-miR-455-3p, hsa-miR-4643, hsa-miR-466, hsa-miR-4691-5p, hsa-miR-4716-5p,
hsa-miR-4753-3p, hsa-miR-4755-3p, hsa-miR-4768-5p, hsa-miR-4778-3p, hsa-miR-4781-3p, hsa-miR-4789-3p, hsa-miR-4793-3p, hsa-miR-483-5p, hsa-miR-493-5p, hsa-miR-496, hsa-miR-499a-5p, hsa-miR-502-5p, hsa-miR-505-5p, hsa-miR-508-5p, hsa-miR-511-3p, hsa-miR-548s, hsa-miR-580-3p, hsa-miR-588, hsa-miR-603, hsa-miR-616-5p, hsa-miR-641, hsa-miR-6511a-3p, hsa-miR-6511b-3p, hsa-miR-6512-3p, hsa-miR-6720-5p,
hsa-miR-6744-5p, hsa-miR-6749-3p, hsa-miR-6770-5p, hsa-miR-6784-3p, hsa-miR-6792-3p, hsa-miR-6792-5p, hsa-miR-6795-3p, hsa-miR-6809-3p, hsa-miR-6812-3p, hsa-miR-6822-3p, hsa-miR-6832-3p, hsa-miR-6832-5p, hsa-miR-6833-3p, hsa-miR-6849-3p, hsa-miR-6862-3p, hsa-miR-6887-3p, hsa-miR-760, hsa-miR-766-3p, hsa-miR-7703, hsa-miR-8057, hsa-miR-8082, hsa-miR-8086, hsa-miR-8485, hsa-miR-877-3p, hsa-miR-892b,
hsa-miR-92a-3p

microRNA set: Pwp2p-containing subcomplex of 90S preribosome (GO:0034388)
